Organism: Mus musculus
Source: Alliance of Genome Resources curated wild-type expression
Aspect: anatomical structure

Genes expressed here (30):
- Adcy1 (adenylate cyclase 1): (TS28, RNA in situ) PMID:15844169
- Alk (anaplastic lymphoma kinase): (TS26, RNA in situ) PMID:24811761; (TS27, RNA in situ) PMID:24811761
- Atp11a (ATPase, class VI, type 11A): (TS28, RNA in situ) PMID:11015572
- Atp9b (ATPase, class II, type 9B): (TS28, RNA in situ) PMID:11015572
- Barhl2 (BarH like homeobox 2): (TS27, RNA in situ) PMID:14998930
- Calca (calcitonin/calcitonin-related polypeptide, alpha): (TS26, immunohistochemistry) PMID:16040009
- Cdh12 (cadherin 12): (TS28, RNA in situ) PMID:20723620
- Cdh22 (cadherin 22): (TS28, RNA in situ) PMID:20723620
- Cntn6 (contactin 6): (TS27, RNA in situ) PMID:10717476; (TS28, RNA in situ) PMID:10717476
- Cul5 (cullin 5): (TS26, knock-in reporter) PMID:30269386
- Drgx (dorsal root ganglia homeobox): (TS23, RNA in situ) PMID:19598127; (TS23, RNA in situ) PMID:12917357; 1 more
- Hapln4 (hyaluronan and proteoglycan link protein 4): (TS28, immunohistochemistry) PMID:14550776; (TS28, RNA in situ) PMID:14550776
- Hspb8 (heat shock protein family B (small) member 8): (TS23, RNA in situ) PMID:22213583
- Kirrel3 (kirre like nephrin family adhesion molecule 3): (TS27, RNA in situ) PMID:15908127
- Lingo1 (leucine rich repeat and Ig domain containing 1): (TS27, immunohistochemistry) PMID:18186492; (TS24, immunohistochemistry) PMID:18186492; 1 more
- Map2k4 (mitogen-activated protein kinase kinase 4): (TS28, RNA in situ) PMID:10095085
- Nkx1-2 (NK1 homeobox 2): (TS28, RNA in situ) PMID:10681422
- Ntn4 (netrin 4): (TS28, RT-PCR) PMID:11038171
- Nwd1 (NACHT and WD repeat domain containing 1): (TS28, immunohistochemistry) PMID:30004576
- Oprm1 (opioid receptor, mu 1): (TS25, RNA in situ) PMID:9502813; (TS23, RNA in situ) PMID:9502813; 1 more
- Plp1 (proteolipid protein (myelin) 1): (TS28, immunohistochemistry) PMID:12966208
- Prph (peripherin): (TS24, immunohistochemistry) PMID:32094113
- Pvalb (parvalbumin): (TS26, immunohistochemistry) PMID:16040009
- Rgs4 (regulator of G-protein signaling 4): (TS28, RNA in situ) PMID:14627646
- Rorb (RAR-related orphan receptor beta): (TS28, knock-in reporter) PMID:25071457
- Slc17a5 (solute carrier family 17 (anion/sugar transporter), member 5): (TS28, immunohistochemistry) PMID:16023578
- Sncg (synuclein, gamma): (TS26, immunohistochemistry) PMID:14585981; (TS23, immunohistochemistry) PMID:14585981
- Tbx20 (T-box 20): (TS28, RNA in situ) PMID:37738262
- Trmt1l (tRNA methyltransferase 1 like): (TS28, knock-in reporter) PMID:17198746
- Usp8 (ubiquitin specific peptidase 8): (TS27, immunohistochemistry) PMID:20633544

Further genes annotated to more specific terms (54):
Abca2 Ahi1 Avil Bsg Cbln1 Cbln2 Cdh8 Chat Clu Cygb Cyp17a1 Dpp9 Epha4 Epha7 Flt3 Fstl1 Gpr26 Gpr50 Hip1r Ina Lrrk2 Lsamp Mapk4 Med1 Mtmr2
Nefh Nefl Nefm Nek6 Nek7 Npas1 Npc1 Npff Nr3c2 Ostf1 Pou4f1 Prmt8 Prss12 Rbfox3 Reg3b Reln Rora Rtn4 Rtn4r Rtn4rl1 Rtn4rl2 Serpinb6a Socs2 Stx12 Sv2a
Tnk2 Trerf1 Tspan5 Wif1

Structure: trigeminal nucleus
Identifier: EMAPA:35883
Parent terms: is a brainstem nucleus; part of pons
Child terms with annotated genes: trigeminal V motor nucleus (25); trigeminal V sensory nucleus (52)
